# severe congenital neutropenia

Organism: Mus musculus
Source: Rat Genome Database disease ontology annotations
Evidence codes: IAGP association of genotype and phenotype; ISO sequence orthology

A neutropenia characterized by a maturation arrest of granulopoiesis at the level or promyelocytes and early onset of severe bacterial infections.

Genes annotated directly (7):
- Jagn1 (jagunal vesicle mediated transporter 1): ISO from ClinVar PMID:25129144
- Hax1 (HCLS1 associated X-1): ISO from ClinVar
- Fcho1 (FCH domain only 1): ISO from ClinVar PMID:32098969
- Elane (elastase, neutrophil expressed): ISO PMID:10581030; ISO PMID:19620402; ISO PMID:21425445; 1 more
- Gfi1 (growth factor independent 1 transcription repressor): IAGP from MouseDO
- Csf3r (colony stimulating factor 3 receptor): ISO PMID:11110716; ISO from ClinVar PMID:24753537 | disease progression, ISO PMID:16985178
- Tcirg1 (T cell, immune regulator 1, ATPase, H+ transporting, lysosomal V0 protein A3): ISO from ClinVar PMID:24753205

Further genes annotated to more specific terms (14):
Clpb, Cxcr2, G6pc3, Gata6, Hivep2, Pip4k2b, Sec61a1, Srp54a, Srp68, Srpra, Tek, Vma22, Vps45, Was

Identifier: DOID:0050590
Synonyms: congenital neutropenia; primary neutropenia; severe infantile genetic agranulocytosis; severe infantile genetic neutropenia
Parent terms: is a physical disorder; is a neutropenia
Child terms with annotated genes: severe congenital neutropenia 13 (1); severe congenital neutropenia 10 (1); X-linked severe congenital neutropenia (2); severe congenital neutropenia 7 (2); autosomal dominant severe congenital neutropenia (11); severe congenital neutropenia 5 (1); severe congenital neutropenia 3 (2); severe congenital neutropenia 6 (1); severe congenital neutropenia 4 (1)
